Organism: Homo sapiens
Source: ChEA3, ReMap ChIP-seq library
Content: genes near the strongest ChIP-seq peaks of the factor, merged over experiments

Putative targets (1454):
MIR3619, PRR34, MIRLET7BHG, PRR34-AS1, DUSP1, SLC25A37, PIEZO1, HS1BP3-IT1, MIR6124, LINC01303, SOCS3, LINC00899, ACTN1, RN7SL236P, ACTN1-DT, PGS1, NDST1-AS1, NDST1, FOSL1, PHLDB2, TRAM2, RNU6-501P, TRAM2-AS1, MIR661, ERGIC1,
RNU7-195P, RNU7-28P, CCN5, CCDC85B, MIR619, MIR612, SDC4, NIBAN2, SMAD3, SMG6-IT1, GPAM, FIBP, ASAP2, LINC02915, RN7SL398P, TBC1D2B, SH2D7, CALD1, HOXA5, FN1, LINC02874, LINC00592, NEAT1, PTTG1IP, HOXA4,
TGFBI, HOXA-AS3, KRT80, MIR5191, SMAD7, ITGB5-AS1, HOXA6, EPHA2, SYNJ2-IT1, IRF2BP2, RNU2-31P, HOXA3, HOXD3, PLEC, HOXD-AS2, MLPH, B4GALT1-AS1, MYH9, SELPLG, CCDC85C, B4GALT1, MIR29B1, IL1R1, ZMYND8, TMEM119,
MIR6881, CIRBP, HOXD8, MIR29A, MIR4785, TPM1-AS, LINC02205, RN7SL624P, LINC01554, SKI, PPP1R14B, LINC00545, SYNJ2, MIDN, HOXA7, STEAP3, PTPN1, MIR4668, LTBP2, LINC02017, TPM1, PLCB3, MIR4669, RN7SL820P, FKBP2,
CRISPLD2, C11orf68, LINC00184, DRAP1, SH3PXD2B, NT5E, LAMA3, AMPD3, SERPINE1, PTK2, KLF6, LINC00963, CLIC4, RNU4ATAC15P, TM4SF1, CTSW, TM4SF1-AS1, RN7SL277P, CLMAT3, MAGI1-IT1, RAB31, MIR4505, LINC00454, ATP5F1D, ADM,
MAP7D1, LINC00452, LINC01614, TNS4, TRAPPC3, MIR1827, ENG, NAV2-IT1, MIR4740, SHB, RDH5, HOXD9, MYOF, MIR326, CREB3L1, ABALON, MIR6070, ITGA3, MIR378G, ANXA2, STEAP3-AS1, SPARC, IGFBP7-AS1, LINC02489, CAMK2G,
PAMR1, SH3BP4, IGFBP7, ARHGAP35, BCL2L1, HSPG2, AP3D1, C12orf75, EMP1, RNU5B-3P, APPL2, BAHCC1, DOT1L, RNA5SP335, ITGA7, BLOC1S1, PDLIM2, LMCD1, PXN, PER1, KRT7, ANKRD29, JADE2, CBARP, RNA5SP321,
VEGFB, SLC48A1, MPRIP, PLCB4, ABTB2, LINC01270, GAS6-DT, GAS6, CAPN2, MIR10B, MIR3189, LINC01423, HOXA10-AS, C9, RNA5SP296, TAGLN2, ABHD2, GPR137, SBF2-AS1, MIRLET7A3, TGM2, LAMC2, BMF-AS1, HOXD4, PYGB,
LRRC25, CIRBP-AS1, HOXA-AS2, COL1A2, INPP5A, FAAP20, PLAU, RNU6-1045P, MIR196B, MIR3155A, IQCJ-SCHIP1-AS1, KLHL38, LINC02912, GRAMD2B, CCDC80, FLNB, MANCR, CD63, DHRS3, LINC02015, CARD10, BHLHE40-AS1, RIN3, GLRX, MIR4763,
ADAMTSL1, NRP1, THBS1, MIRLET7B, VAMP2, SYS1, MIR145, MIR143, RN7SKP78, FBXL14, RNU7-186P, LINC01048, RN7SL473P, RAPGEF3, RNU7-169P, RN7SL600P, MLXIP, BHLHE40, TMEM44-AS1, MALAT1, LINC01800, FAAP100, KRT7-AS, PDGFC, RNU6-951P,
C8orf58, DNAJC4, LINC01615, LINC02324, BLID, MIR4725, MIR365B, MIR4672, SCHIP1, MIR6883, RNU7-107P, BCAR1, RNU6-1093P, MDS2, CCN1, SLC39A14, KRT86, MICAL2, MIRLET7A2, MAPKAPK2, RNU1-88P, RNU6-1324P, CDT1, GABARAP, MIR5684,
CDC42EP1, MIR100, ARHGAP29, HAS1, SPC24, PFKFB3, PHF23, STK11, CCN4, MIR1293, CCDC190, SMURF2, MIR21, LINC02454, ADAMTSL4-AS1, EFEMP2, RNU6-758P, ELP5, LINC02230, ID3, EGR3, MIR125B1, WDR90, RTP1, RN7SL653P,
HAPSTR1, SHC1, CKS1B, MIR4257, CTDNEP1, TRIM35, LINC02544, SYS1-DBNDD2, ITGB3, GPR17, PTK2B, MIR4258, CYP1B1, DOCK5, CYB561A3, MIR2278, TPX2, LINC00702, MTSS2, RNU6-1003P, TMEM138, LINC01348, ADAM12, CACNA1C-IT3, SH3PXD2A-AS1,
CARMN, DDAH1, RNU7-124P, RNU6-968P, HOXA2, TECTB, ZFP36, CDCP1, ADAMTSL4, AXL, ARHGAP31, ERCC1, JUNB, LINC02004, KCNE4, SSBP4, ANPEP, ADARB1, RARA, GDF15, VEGFC, HM13-AS1, MIR4530, GSK3A, SWINGN,
ARRB1, RGS4, WNT5B, ZDHHC7, ACTG1, PAGR1, EEIG1, MIR548H3, GASAL1, SBNO2, FLAD1, FOSB, MCL1, LINC01847, ARHGAP26-IT1, GSN-AS1, MIR4674, NALT1, ERF, DVL2, RNU6-212P, NOTCH1, RNU6-230P, IL17B, RNU6-809P,
LINC00862, RN7SKP232, RN7SL541P, CSNK1D, MIR31HG, ACTN4, AK1, TRPT1, MVP, LOXL1-AS1, COL8A2, PRRT2, BASP1-AS1, RNA5SP44, HOXA9, SNORD118, LINC02354, SACK1C, SBF2, LEPR, PLEKHG2, NUDT22, ENDOU, LEPROT, THAP11,
KLF9, PRICKLE2-AS3, TMSB10, C1orf198, ATP8B1, LNX1, PARP12, APOLD1, DEPP1, NUTF2, LFNG, LBH, STEAP1B, MAFF, MIR6730, FSTL1, CLMP, MIR648, VXN, LINC01970, RHOT2, RNU6-384P, IRF1, LINC00189, BACH1,
RIPK4, MIR583, BLK, TMEM107, TRABD2A, GLI2, ARHGAP17, RNU6ATAC7P, CENPT, CREB3L2, CCAR2, PLEKHF1, FAM174C, LRP1-AS, HIC1, MIR137HG, RNU6-450P, ASB1, MIR6081, MIR3128, MIR1205, FSCN2, LINC01547, SLX9, MIR1207,
TMEM92, TRDMT1, TES, MIR137, MIR4729, SUSD2, AKR1D1, RN7SKP52, FOXO3, CD44, DLGAP1-AS2, PRCC, FHOD1, CBX8, SENCR, SSH1, MIR23B, CFAP45, PPM1N, TRAF1, MIR27B, MIR4259, MIR2682, RNU4-47P, LINC01503,
ROPN1L, LINC00111, DBN1, MIR3074, WNT7B, LOXL1, TNS3, LINC02288, BDKRB1, SPAAR, LINC01482, C10orf55, ZMIZ1, LINC01920, TPCN1, ITGB2, DPM2, DRC10, ANKRD11, MIR212, GRINA, MIR132, LIMD1, TRIO, SPG7,
DYNC1H1, HM13, MIR4713, CDKN1B, LINC01977, MBP, MIR6131, NABP1, FBLN1, TSKU, CLDN7, TNFRSF1A, MIR6809, BAD, CD248, MIR4648, NAT14, PLA2G6, LENEP, MIR6827, SLC25A10, MRPL12, MRPL24, MIR4803, KRT81,
PI16, ATXN1, IGSF9, FAM180A, MIR6886, SOCS5, LINC01413, RHBDL1, MAZ, PALM2AKAP2, SCARB2, SSC5D, TBXAS1, ARHGEF17, RNU7-9P, ZNF366, FAM47E, ZSWIM6, LINC00513, ATP10A, RN7SL391P, HPCAL1, ZMIZ1-AS1, LINC02913, TMEM92-AS1,
FRMD6-AS2, CARINH, OSMR-DT, OSMR, UBE2V1, RASA3-IT1, CMTM3, LINC02420, C11orf91, NR2F2-AS1, EGFR, HIPK2, PC, STUB1, ARAP1, MIR6715A, FAM20A, NR2F2, STARD10, RN7SL636P, PYGO2, RNU2-15P, RNU6-853P, PRPSAP1, ADAM19,
THBS2, EHF, PKD1L1-AS1, MIR5702, RNF217-AS1, ARHGEF12, EPB41L4B, KLF16, CTIF, COL1A1, ATOH8, RARA-AS1, RIN1, RNU6-1291P, ADAMTS14, MIR1252, RN7SL706P, HEG1, RN7SL140P, RNU6-236P, PLXNA1, WNT5A-AS1, CDC42EP4, LDLR, VAC14-AS1,
DAO, RNF217, ARMC9, MPG, STAT6, TRIM8, RNU6-961P, HDAC7, SHISA4, PELATON, PLEKHH3, EFNA4, MIR4692, NANOS3, KCNMA1-AS2, UPF3A, PDGFRB, WNT5A, CYB5R3, EID3, OVCA2, C11orf86, RNU4-9P, SH3RF2, PHLDA3,
CA12, CSF1, MAGI1, METTL27, KIAA0513, EDN2, APOA1, OR6J1, CCBE1, PMP22, IFRD1, C2CD2, LINC01960, CLEC3B, RNA5SP137, LINC01271, EML1, RN7SL66P, RHBDF1, SCUBE3, MIR193A, RNU7-55P, MIR378D2, APOA1-AS, MIR3925,
LINC00578, MIR6090, MIR1469, LINC01819, GSG1, DELEC1, SGMS1-AS1, ADORA2A-AS1, F2RL1, LINC01126, HOXA1, CHIC2, ISYNA1, LINC00942, ALOX5AP, KCNK2, RNU6-474P, UPB1, MIR222HG, ZFP36L2, MIR181B2, JUN, PRKCD, SLC2A1-DT, SGIP1,
MIR6769B, SGMS1, MIR4715, SLC2A1, CREB1, NFIX, PRKD1, MIR181A2, HRCT1, DAB2, LINC01730, PLEKHG4, MED29, TM4SF4, SACK1C-AS1, CSRP1, AGAP3, CAVIN1, HOTAIRM1, SNORA70E, BACH1-IT1, HHIPL1, PAF1, CHST12, MIR6076,
LINC01118, LINC01119, PHLDB1, TMUB1, LRP1, EIF6, HOXC8, COL16A1, IFFO2, FXYD7, LINC02421, RN7SKP172, PDLIM4, RTN2, IRF2BPL, CAV2, SS18L1, LOXL3, RN7SKP16, ADRB2, PSMA7, CDC42BPG, LGI4, JUN-DT, MIR3126,
RPS10P7, MIR23A, RNF216-IT1, HOXD10, ATP5MGL, DGKI, LINC01634, MIR27A, MRPS24, EXT1, SLAMF9, MIR4293, SNORA59A, TGFBR2, DNMBP-AS1, LINC01291, MIR24-2, TFEC, LACTB, TMEM63B, PHYHD1, PDE8A, MICAL3, BBC3, MRPL14,
MIDEAS, GARIN4, HOXA10, MYPN, SSBP3-AS1, TLCD5, CIC, MIR4676, AMOTL2, FXYD5, PIP5KL1, BYSL, MED20, FASTK, LINC00840, ZNF628, MIR4450, JMJD8, CAST, MRGPRF-AS1, MRGPRF, PEDS1-UBE2V1, PACSIN2, RNU6ATAC18P, FXYD1,
MIR6870, BIN3, PEDS1, SLC20A1, MIR4799, P3H2-AS1, ZBED2, RN7SL237P, PCED1B-AS1, LINC00315, RNU6-242P, TMEM259, NTF3, RN7SL385P, RNU6-390P, RNU6-2, ITGB2-AS1, RPL39L, LINC00370, DLG1, FAM167A, IKBKE, TMEM270, CNTNAP1, RNU6-564P,
FKBP1A, MIR6869, POLR3GL, IL1A, ANKRD34A, RNY4P34, LINC00619, NAIF1, RNU6-295P, SLC25A25, HOXC-AS1, MCRIP2, ZNF526, MT2A, DEDD2, MYO1B, RNF215, CTDSP2, LINC02530, PLD1, HSPB1, SLC1A5, DUSP5, LINC01714, PTPRJ,
TPCN2, CUEDC1, CTSB, CAPZB, BORCS6, APOC3, MIR324, TUFT1, SPHK1, FBN1, ESYT2, NFATC2, LINC01629, UPK2, SGCA, PLAC9, DLG1-AS1, EFNA3, PLEKHO2, METTL26, CCIN, CSNK1E, ANAPC15, MIR3190, PSCA,
MIR4289, H6PD, ZBTB7B, BCL9L, LINC02212, HTR1D, NFIC, RNA5SP45, ZBTB38, WDR6, ZCCHC24, UBASH3B, MIR620, PPP3CA, ELL, LINC01173, AHNAK, LINC00402, FPGS, ZFP36L1, PNPLA2, CNN2, PPM1M, ISG20L2, ADRA1B,
RN7SKP155, NRP2, LINC02541, AP5S1, PDXP, LINC01132, PPP1R14A, LIF-AS1, HOXC4, S100A5, METTL25B, KCNK4, PPP1R9B, RN7SL668P, RIN2, CASS4, RNU6ATAC33P, RNU6-20P, DKK3, ECSCR, DYNLT4, TMEM212, FOLR3, LINC02574, P3H2,
LGALS1, MIR4502, CCR10, RPPH1-3P, ATG16L2, MIR5092, KITLG, RNU7-156P, GDF11, HRH1, BCL3, VASP, TRIM55, TWF2, BTBD19, SRP14-DT, MIR3973, MIR554, PRDM1, PRDX2, TSPAN15, HES7, SEMA7A, NFKBIA, BBOX1-AS1,
SRP14, FBXO32, PDLIM5, S100A6, MYLK-AS2, ACTB, RNU6-710P, S100A3, SNORA108, MRPL28, DLGAP1-AS1, EHD1, AFAP1, LINC02255, RNU6-608P, RDH10-AS1, GLRX5, AIRN, SLC6A6, IGF2R, ARHGAP31-AS1, HOXC-AS2, RAB14, HERC3, SCARNA13,
HOXB-AS2, IKBKE-AS1, SEMA4A, OSBPL5, SPMIP3, NTN4, CD9, S100A4, TM4SF18, FZD2, MIR4439, IER5L, SPINT2, LINC00398, FOXF2-DT, SLC9A5, TNC, PLK3, DUSP7, IER5, RAD23B, ADAM15, MFSD1, LINC00705, GRB10,
GCHFR, ITGB1-DT, MTFP1, RNU6-247P, CEP55, EVA1C, TNFAIP3, CCDC97, CYB5D1, LINC02535, RNU1-117P, LINC00881, SLC2A4, S100A2, MIR4711, DLG4, DVL1, MIR4316, LAMTOR1, MBNL1-AS1, SEMA3B-AS1, RARRES1, ANKH, HDAC5, CATSPERZ,
RNA5SP385, STAT3, XPNPEP1, RASAL2, RASAL2-AS1, SNED1, SEMA3B, TFEB, ASPN, RNU1-7P, ALYREF, SNORA52, DAAM2, PTPRG, VIM, ANAPC11, LAMC1, RASA3, LINC02272, RNU1-38P, LINC01447, AKR1B1, CLIP2, MXRA8, CFAP97,
MIR10A, ABHD4, MIR5094, MIR4637, ST7-AS2, HECW2, MIR6504, TSC22D2, MIR6786, DDB2, RNU6-1336P, HOXB4, ZNF22, PIDD1, DPP9, PLEKHA2, RPLP2, SH2B3, GRAMD1B, ELN, JRK, NHS-AS1, HOXB-AS3, SNHG10, MIR4472-2,
MAPKAPK3, RNU4-28P, CFAP54, DDB1, MAP3K20, FOSL2, TMEM88, FAM131A, LINC01843, MIR6787, ABI3BP, RNU6-430P, SNORD83B, C15orf62, ITPKC, TM4SF20, CISH, CBX4, MIR3605, RNU6-748P, NPB, HOXC9, MIR7848, TCP11, COQ8B,
TPRN, TNIP1, LINC01962, LINC01133, INO80C, RITA1, RNA5SP531, TILAM, MALT1, LINC01426, TRIM41, ITPRIP, RNU6-432P, SNORD83A, MIR4638, DDX54, TMEM203, NDOR1, RNU4-50P, LINC01698, ZNF22-AS1, ESRRA, STARD13-AS, RNU6-1102P, LUZP1,
MMP24OS, ABLIM3, RAI14, PPP1R35, RNU6-234P, RNU1-133P, LIX1L, SLC16A3, CCDC9B, RN7SL688P, TUBG2, CYGB, SPRED2, GABARAPL1, TRIM7, LINC00519, LINC01165, LINC02872, LINC01116, CRACR2B, PRRC2B, SNX25, PTBP1, UTRN, H3C4,
LINC01117, RSAD1, RNU6-1128P, LINC01354, H2AC7, MIR34AHG, H2BC7, GUK1, RAI1, CSF1R, PEAR1, SAP25, TEK, LINC02568, GPR39, ITPKB-AS1, RHOBTB2, ARHGAP18, LINC00525, ADHFE1, LINC01050, PDXK, RNU6-993P, RN7SL837P, RNU6-1231P,
MIR3164, BAG3, RNU6-403P, CTAGE1, LINC02042, LARP6, MIR7854, LRRC49, EBF3, RNA5SP328, LAYN, NSD2, GALNT10, LINC01638, ZNF672, LINC01655, RN7SL726P, PEBP4, LINC01802, RNA5SP160, RNF19B, FAT1, JSRP1, DDX47, FYCO1,
HOXB2, RNA5SP22, RNA5SP165, FJX1, LINC01768, OAZ1, TRERNA1, LRRC45, PRCD, SAE1, HOXA11-AS, LIMK2, ZC3H4, MIR548BA, HSP90AB1, ST6GALNAC4, RNF224, LATS2-AS1, PDCD1LG2, RXFP2, WDR24, RN7SL630P, TEAD1, NHEJ1, HOXD11,
CYSRT1, NHSL3, NUAK1, TUBB6, LINC02213, AHCYL1, VIM-AS1, LINC02869, LINC01836, RNU6-1096P, AGO2, NEK6, SNORD43, RRS1, MIR6811, RN7SL451P, SH3BP5L, PXDC1, COL28A1, MIR3124, RRS1-DT, APOA4, CDK5RAP3, PSD2-AS1, SOST,
DOK1, MPRIP-AS1, SEC14L2, VEPH1, VEGFA, PANDAR, IER2, C19orf33, STX10, MNT, NCS1, TSPAN1, CENPX, RNU6-1304P, BRMS1, MMP14, LINC00601, RN7SL131P, FLI1, SNORA1B, PGAP6, LINC00160, RNF208, PBXIP1, NR1H3,
FOXQ1, HOXB-AS1, DPH1, TMEM63A, PDLIM1, RPL26, NAV1, ADCY7, TRIB1, MIR4797, GAS6-AS1, FRMD4A, SDCBP2, RNA5SP392, ACP2, MIR4761, MIR614, ANKRD33B, MANBAL, RNF222, OVAAL, MIR1204, EPN2-AS1, ERN1, DCST1-AS1,
KIAA1755, TYMP, FRMD6-AS1, ITGB1, PTGIR, IL1B, BAIAP2, MIR181C, H4C5, CORO6, SLC26A9, RN7SL121P, HES4, GPR68, MIR181A2HG, RN7SL108P, IFIT1B, GPRC5A, PLAT, MIR6737, ACADVL, ERICD, TCF4-AS2, TM7SF2, FGF5,
MIR181D, LATS2, CPNE7, MIR4492, CXCR6, PRR7-AS1, BAIAP2-DT, LRIG1, NOL12, HOXA11, TSPAN9-IT1, ISG15, LINC00954, BATF3, MAMDC4, CIMAP1B, COL7A1, VGLL3, SLC1A7, CEP63, PDIA5, RNU6-1248P, PHPT1, RPL3, SH2D4A,
RNU6-170P, POLM, UBE2M, CD82, MIR4263, MZF1-AS1, SNAI1, MIR6808, SDCBP2-AS1, RFT1, SCO2, MIR3960, MIR8085, CBX2, RNU6-304P, ANGPT1, LINC00607, LINC02478, CDK9, OLFML2A, NCOA7-AS1, URB1-DT, BCL6, URB1, ZHX3,
GLIS1, LINC02580, EHBP1L1, NAA38, OGDH, MIR30A, LINC01460, RTN4, RN7SL22P, LINC02881, LIMS2, CHMP2A, LINC01127, MRPS23, NSMCE1, FBXO31, PITPNM2-AS1, FBXO24, PPP1R3C, GPR87, ENO1, SLC34A3, TXNRD1, RNF185-AS1, PCYT2,
MIR5787, ITPKB-IT1, DPF1, EEF2K, REXO1, FAM89B, LINC02410, DAD1, GAPDH, AMIGO2, CHD3, CA9, DLX2, ENO1-AS1, SUSD6, RNU6-756P, MIR196A2, DLX2-DT, LINC01998, AKR1E2, RNU6-268P, RN7SKP198, SLC6A9, MIR4470, SLC25A22,
MIR548S, MIR425, LDHAL6B, ASPH, TRMT112, PTPRM, PRDX5, ASPSCR1, SYNPO, SH3RF1, PCED1B, RNU6-1261P, ZNRD2, ZNRD2-DT, TRIB3, IGF2BP2, NDUFAF3, PTP4A2, ST3GAL1, ME3, RNU6-1329P, CCDC9, THRB-AS1, MKLN1, PANO1,
FOXS1, SLC43A3, C1GALT1, FAM50B, LPCAT2, AHDC1, CDKN1A, LINC-PINT, MIR191, P4HTM, SMILR, CRTC2, BMPER, DDX60L, HSPB9, TFAP4, ADD3, RN7SL615P, LINC02518, RNU6-148P, SNORA3B, GRIFIN, RNU4-80P, KAT2A, TMEM72-AS1,
GGT5, FOS, ENDOD1, CREB3L4

Transcription factor: RUNX2 (RUNX family transcription factor 2)
